# HOXD11 human tf ARCHS4 coexpression

Organism: Homo sapiens
Source: Enrichr library ARCHS4 TFs Coexp
Set type: genes whose expression correlates most with the named gene across public RNA-seq samples
Resource: http://amp.pharm.mssm.edu/archs4

Genes (299):
AC009336.19 ADAMTS1 ADRA1D AL589743.1 ALX4 ALYREF AMH AMOT ANKRD52 ARHGDIA ATAD3A ATAD3B ATF4 BCOR BRD2 C1QBP CAD CAPN15 CARM1 CCDC124 CCDC86 CCT3 CCT7 CDC25A CDC42EP1
CDK16 CDKN2A CDT1 CHAF1A CHAF1B CHERP CKB CLUH CNOT3 COCH CSNK1E CTB-50L17.10 CTB-75G16.1 CTC1 DAZAP1 DDTL DDX11 DDX39B DDX54 DDX56 DHFR DHX30 DHX37 DKK2 DLX4
DUS1L DZIP1 E2F1 EEF2 EIF4E2P2 EIF4EBP1 EIF4G1 EMD EMILIN3 ENTR1 ENTREP3 ESPL1 EXO1 FBRSL1 FBXL19 FBXL21P FBXO17 FGF8 FKBP10 FKBP4 FOXC1 FOXD1 FOXM1 FOXRED2 FZD1
GATC GBX1 GCN1 GEMIN4 GOLGA2P7 GPS1 GRWD1 GTF3C1 H2AX HASPIN HAUS5 HCFC1 HES4 HMX1 HNRNPAB HNRNPL HNRNPUL1 HOXA10 HOXA11 HOXA13 HOXA3 HOXA5 HOXA9 HOXB3 HOXB6
HOXB8 HOXB9 HOXC10 HOXC11 HOXC13 HOXC4 HOXC6 HOXC9 HOXD1 HOXD13 HOXD3 HOXD4 HOXD8 HOXD9 ICMT ILF3 INCENP INO80E IQGAP3 IRAK1 IRF2BP1 IRS4 ISL2 JMJD4 KCTD15
KDM5C KHSRP KHSRPP1 KIF7 KLHL15 KLHL17 KPNB1 LINC02693 LMNB2 LOC102724560 LRP3 LRRC45 MAZ MBD3 MCM2 MCM4 MCM7 MDC1 MEOX2 MICALL1 MKI67 MNX1 MPI MRI1 MRPL12
MRPS2 MRPS34 MTA1 MYBBP1A MYBL2 NAA10 NCR3LG1 NDUFS7 NKX2-4 NKX2-5 NME1-NME2 NME2 NME4 NOC2L NOP14 NRARP NT5C3B NUP133 NUP205 PA2G4 PARP1 PELP1 PES1 PGAM5 PHB1
PHB2 PHGDH PIP5K1A PKMYT1 PKN3 PLS3 PM20D2 PNMA6B POLE POLR3H POM121 PPP5C PRCC PRDM13 PRELID1 PRPF19 PRPF8 PRPS1 PRR22 PRRC2A PTBP1 PTPA PUSL1 PWP2 QRFPR
RAC3 RANBP1 RANGAP1 RBBP7 RBM42 RCC1 RECQL4 RNF126 RNF187 RNF40 RP11-172C16.4 RP11-401E9.3 RP11-524L6.2 RP6-24A23.6 RPL29 RPL4 RPL5P6 RPL7L1 RPS17 RPS2 RPS2P5 RPS4X RRP1 RRP1B RRP7A
SAE1 SAMD11 SCAND3 SCARF2 SCML1 SENP3 SERBP1 SESN2 SETD1A SF3A2 SF3B3 SHISA8 SHMT2 SIGMAR1 SIX1 SLC1A5 SLC25A10 SLC26A6 SLFN11 SMC1A SMG5 SNRPB SPEN SRCAP SRRT
SSRP1 STRN4 STUB1 SYDE1 TAOK2 TBX1 TCOF1 TFAP2A TFDP1 THOP1 TICRR TLX1 TLX3 TMEM132E TMEM201 TMEM250 TOMM20 TOMM40 TONSL TRAP1 TRIM28 TRMT2A TRMT61A TUBG1 TUFM
U2AF2 UBA1 UBA2 UBAP2L UBE2M UBE2S UNC5B URB2 WDR5 WDR62 WIZ XRCC3 YARS1 YBX1 ZBTB12 ZMYND19 ZNF282 ZNF503 ZNF598 ZNF629 ZNF703 ZNF711 ZNF768 ZNF777
